Organism: Mus musculus
Source: miEAA, miRTarBase mature

microRNAs (3):
mmu-miR-136-5p, mmu-miR-30e-5p, mmu-miR-541-5p

microRNA set: Pcdhga11
